SATB2 (SATB homeobox 2)
Homo sapiens, TFLink, small-scale evidence

Targets (2):
- TP63 (tumor protein p63): inferred by curator [TRRUST]; PMID 21965674, 29087512
- UPF3B (UPF3B regulator of nonsense mediated mRNA decay): inferred by curator [TRRUST]; PMID 29087512, 23925499
